# dense core granule biogenesis

Organism: Rattus norvegicus
Source: Gene Ontology annotations
Aspect: biological process
Evidence codes: IDA direct assay; IEA electronic annotation; IMP mutant phenotype; ISO sequence orthology

A cellular process that results in the biosynthesis of constituent macromolecules, assembly, and arrangement of constituent parts of a dense core granule. Includes biosynthesis of constituent macromolecules, and those macromolecular modifications that are involved in synthesis or assembly of the dense core granule.

Genes annotated directly (2):
- Hid1 (HID1 domain containing): involved in, IMP PMID:29074564; IEA; ISO
- Serpine2 (serpin family E member 2): involved in, IDA PMID:16319172

Identifier: GO:0061110
Parent terms: is a cellular component biogenesis
